Organism: Homo sapiens
Source: Probes & Drugs

Targets (4):
- NFKB1 (nuclear factor kappa B subunit 1): cellular pActivity 7.33
- NFKB2 (nuclear factor kappa B subunit 2): cellular pActivity 7.33
- RELA (RELA proto-oncogene, NF-kB subunit): cellular pActivity 7.33
- REP: cellular pActivity 6.24

Compound: Withaferin A
